Gene list: Positive Regulation of Protein Modification by Small Protein Conjugation or Removal (GO:1903322)
Species: Homo sapiens
Database: Enrichr library GO Biological Process 2026
Set type: genes annotated to a Gene Ontology biological process
Resource: http://www.geneontology.org/

Genes (81):
CRY1 HDAC3 LAPTM5 RASSF1 UBE2D1 WFS1 CDK5RAP3 FBXO4 UBQLN1 PTTG1IP MUL1 DCUN1D5 SEPTIN4 TRAF6 FBXW7 AXIN1 RASD2 HSPBP1 NDFIP2 FANCI PSMD10 PIAS1 CENPS CDKN2A SPHK1
DCUN1D1 TANK RIPK2 BIRC2 XIAP FAM170A AMER1 CUL3 CENPX TSPYL5 UBA2 DNAJB2 COMMD1 PHF23 GSK3A HUWE1 FBXO33 MALT1 NDFIP1 DCUN1D3 NSMCE3 UBB GNL3 INAVA TRIB3
DNAJA3 BCL10 PIAS3 SAE1 SENP2 HDAC4 PAXIP1 DERL1 TBC1D7 MYCBP2 DCUN1D4 GSK3B PIAS4 UBE3A DCUN1D2 PRICKLE1 TNIP1 RWDD3 ANGPT1 BIRC3 LRRK2 SPRTN PINK1 BIRC7 KLHL40
CAV1 ZC3H12A STUB1 UBE2L3 FAM107A KDM1A
